# chemical compound accumulation: decreased (dihydroorotic acid)

Organism: Saccharomyces cerevisiae S288C
Source: Saccharomyces Genome Database phenotype annotations

Genes whose perturbation gives this phenotype (1):
- ADE12 (adenylosuccinate synthase): null, classical genetics, ~2900-fold decrease in the levels of 4,5-dihydroorotic acid in the null mutant PMID:40331943

Parent terms: is a chemical compound accumulation: decreased
